Organism: Homo sapiens
Source: miEAA, GO Annotations indirect mature

microRNAs (167):
hsa-miR-6783-5p, hsa-miR-219a-5p, hsa-miR-139-3p, hsa-miR-4742-5p, hsa-miR-526b-3p, hsa-miR-329-5p, hsa-miR-27a-3p, hsa-miR-6766-3p, hsa-miR-552-3p, hsa-miR-4446-5p, hsa-miR-5093, hsa-miR-4269, hsa-miR-548j-3p, hsa-miR-3121-5p, hsa-miR-5688, hsa-miR-6796-3p, hsa-miR-302d-5p, hsa-miR-6857-3p, hsa-miR-600, hsa-miR-378a-3p, hsa-miR-548am-3p, hsa-miR-3688-3p, hsa-miR-31-5p, hsa-miR-3664-5p, hsa-miR-193b-3p,
hsa-miR-4439, hsa-miR-6501-3p, hsa-miR-6715b-5p, hsa-miR-548at-5p, hsa-miR-211-5p, hsa-miR-3135a, hsa-miR-125a-5p, hsa-miR-4742-3p, hsa-miR-4477a, hsa-miR-200a-5p, hsa-miR-639, hsa-miR-484, hsa-miR-4432, hsa-miR-7-5p, hsa-miR-887-5p, hsa-miR-142-5p, hsa-miR-6835-3p, hsa-miR-15a-5p, hsa-miR-7156-3p, hsa-miR-17-5p, hsa-miR-519d-3p, hsa-miR-599, hsa-miR-940, hsa-miR-4514, hsa-miR-365a-3p,
hsa-miR-623, hsa-miR-653-5p, hsa-miR-4646-3p, hsa-miR-6733-5p, hsa-miR-106b-5p, hsa-miR-4478, hsa-miR-6855-3p, hsa-miR-3175, hsa-miR-16-5p, hsa-miR-451b, hsa-miR-4471, hsa-miR-6516-5p, hsa-miR-510-3p, hsa-miR-106a-5p, hsa-miR-548ah-5p, hsa-miR-3929, hsa-miR-6758-3p, hsa-miR-4796-3p, hsa-miR-3161, hsa-miR-4779, hsa-miR-31-3p, hsa-miR-4513, hsa-miR-20a-5p, hsa-miR-409-3p, hsa-miR-548x-3p,
hsa-miR-3153, hsa-miR-6507-3p, hsa-miR-7151-3p, hsa-miR-766-3p, hsa-miR-500a-5p, hsa-miR-302b-5p, hsa-miR-203a-3p, hsa-miR-324-5p, hsa-miR-548e-5p, hsa-miR-6895-5p, hsa-miR-6512-3p, hsa-miR-223-5p, hsa-miR-548aj-3p, hsa-miR-133b, hsa-miR-335-3p, hsa-miR-93-5p, hsa-miR-125a-3p, hsa-miR-501-5p, hsa-miR-140-5p, hsa-miR-24-3p, hsa-miR-3185, hsa-miR-4464, hsa-miR-200b-5p, hsa-miR-20b-5p, hsa-miR-302c-5p,
hsa-miR-204-5p, hsa-miR-122-5p, hsa-miR-3913-5p, hsa-miR-4748, hsa-miR-1301-3p, hsa-miR-548ah-3p, hsa-miR-15b-5p, hsa-miR-6832-3p, hsa-miR-138-5p, hsa-miR-605-3p, hsa-miR-548ae-3p, hsa-miR-6513-5p, hsa-miR-3136-5p, hsa-miR-4289, hsa-miR-4692, hsa-miR-508-5p, hsa-miR-29b-3p, hsa-miR-6758-5p, hsa-miR-495-3p, hsa-miR-548aq-3p, hsa-miR-32-3p, hsa-miR-3609, hsa-miR-4433b-5p, hsa-miR-6715b-3p, hsa-miR-4790-3p,
hsa-miR-107, hsa-miR-6809-5p, hsa-miR-3122, hsa-miR-196a-3p, hsa-miR-4696, hsa-miR-374a-5p, hsa-miR-181a-5p, hsa-miR-6849-3p, hsa-miR-374b-5p, hsa-miR-450a-1-3p, hsa-miR-3924, hsa-miR-3194-3p, hsa-miR-6834-3p, hsa-miR-5047, hsa-miR-8059, hsa-miR-765, hsa-miR-6720-5p, hsa-miR-943, hsa-miR-10b-5p, hsa-miR-1236-3p, hsa-miR-26b-5p, hsa-miR-5590-3p, hsa-miR-1292-5p, hsa-miR-561-3p, hsa-miR-410-3p,
hsa-miR-7106-5p, hsa-miR-877-5p, hsa-miR-488-3p, hsa-miR-4755-5p, hsa-miR-6830-5p, hsa-miR-6739-5p, hsa-miR-4782-3p, hsa-miR-6856-5p, hsa-miR-190a-3p, hsa-miR-5011-5p, hsa-miR-103a-3p, hsa-miR-223-3p, hsa-miR-6728-3p, hsa-miR-3145-5p, hsa-miR-483-5p, hsa-miR-5006-3p, hsa-miR-4522

microRNA set: positive regulation of core promoter binding (GO:1904798)
